Organism: Homo sapiens
Source: miEAA, NPInter mature

microRNAs (29):
hsa-miR-539-3p hsa-miR-422a hsa-miR-151a-3p hsa-miR-378i hsa-miR-134-5p hsa-miR-340-5p hsa-miR-7-2-3p hsa-miR-28-3p hsa-miR-497-3p hsa-miR-103a-2-5p hsa-miR-374a-3p hsa-miR-195-3p hsa-miR-15b-5p hsa-miR-3118 hsa-miR-424-5p hsa-miR-216a-3p hsa-miR-29b-2-5p hsa-miR-503-3p hsa-miR-381-3p hsa-miR-146a-3p hsa-miR-410-3p hsa-miR-146b-5p hsa-miR-378c hsa-miR-493-5p hsa-miR-16-1-3p
hsa-miR-3681-3p hsa-miR-374b-3p hsa-miR-300 hsa-miR-27b-3p

microRNA set: NONHSAG029769
